Organism: Homo sapiens
Source: ChEA3 tissue library, lung
Content: genes co-expressed with the factor in samples of this tissue

Co-expressed genes (300):
SHF, ZFR2, H4C1, H4C11, WDR31, H4C2, FKRP, CTC1, TTI2, BLTP3A, S1PR3, ZNF638, ZNF781, H2BC3, U91328.2, GTF2IRD2, SIAE, H4C9, H2AC12, ZNF3, CDC5L, PTCH2, ARGFXP1, H3C12, RTCA,
TSPAN10, MARCKSL1P2, C5orf63, AC098614.2, OSBPL10, ARGFX, H2AC7, ZNF277, TMEM107, E2F3P2, H3P4, XYLT2, HES7, AMT, MICA, OR51E2, H4C13, ANKRD30B, PCDHGB8P, DDX25, GNPTAB, YEATS2, KCNMB4, ISCA1, ST8SIA1,
DPP9, DACT3, CCL16, NDUFS7, VPS50, ATP5PD, H3C13, LGR6, MAPK9, NPHP1, PLCD4, PLEKHJ1, TMEM120B, H3C15, H3C14, DDX19A, H2BC10, TUBD1, ZNF835, NPAP1P3, SEC22A, ZNF500, TCF7L1, MAPK12, PGPEP1,
H2AC4, BRIX1, DAND5, SPAG7, HLCS, MIGA1, OPRK1, TAF1D, AKIP1, CTD-2369P2.10, H4C6, H2BC11, H2AC8, ANKRD62, KIAA0586, EPHA3, AC111200.2, ICA1L, H3C3, GPR137C, SATB2, SCAND3, BOLA2P2, SLC28A2, DAGLB,
RP11-229P13.2, AZU1, ACSF2, SERAC1, RP11-570L14.1, H2AC15, LASP1NB, ZSCAN5A, HINT3, RP1-62D2.4, CHAF1B, TEDDM1, NDRG3, NGRN, ZNF90P3, NUGGC, IL1RAPL1, CCDC24, GCM1, ZNF284, PRMT7, H4C14, UAP1L1, ZNF623, DNAL1,
ADGRD2, DEF8, KIN, NDUFB1, MAGED4, SPIB, ANKRD13D, ZNF66, AC004386.4, H2BC17, POMZP3, H2BP2, CELF5, MATCAP2, KY, GGA1, OAZ3, CABYRP1, CSKMT, KLHL2, RP11-628J14.1, SKP2, CELF4, EFCAB12, SLC1A6,
C3orf70, BAG4, VTI1A, H4C15, ZSWIM1, ELOA3BP, SUMO2P17, H3C11, H2AC16, HMOX2, H2BC27P, RP11-350G24.2, H4C4, ING1, MRPS17P1, SLC25A48, AC002314.4, SLC24A4, INTS10, ALG14, LILRA5, ADRB1, FAM76A, RPS3AP46, CPEB1,
TMEM130, SLC5A5, GTF3C5, RP11-156J23.1, CTD-3020H12.3, VENTX, BPNT1, PPIAL4G, MAPKBP1, ZNF556, GPR4, RPL7L1, RIMBP3B, GPR35, MTHFD2P1, H4C5, RP11-629P16.1, CCNDBP1, CDKL1, H2BC5, TOR3A, AC004980.7, YIPF4, BRAT1, CPT2,
SFI1, RP11-560O20.1, H3C7, LIMS4, RND2, MSX1, PCDHGB6, MAP1LC3B, ATG16L2, H3C1, ADCY9, SCLY, ADPRHL1, LIN37, PPIL6, AC003002.6, MROH8, LNX2, SUZ12P1, PSPN, ZGLP1, RP11-91A18.1, C5AR2, DUSP21, RAB29,
HEMK1, AP5M1, ARIH1, TRIM64EP, SCUBE1, RHNO1, OR4F28P, FKBP9P1, C20orf144, NEK4, SRGAP2B, SGO1, ANKS4B, ODAPH, MIR9-1HG, GPATCH2, SAPCD2P2, USF1, ZNF75A, EMX2, FGF18, RP11-473P24.2, ATP7A, NOVA1, BLCAP,
CNR2, GRIA4, PRKACG, DNAI4, NOX5, DPF2, PEX26, NIFKP4, FBXO48, RP11-358N4.3, ZNF382, H2AC19, ZNF286B, FAM110D, H4C8, SACK1A, CRELD2, TCF23, SLC15A1, RP11-333E13.4, FOXB1, EHMT1, PGBD4, OR2M3, TBR1,
MON1B, GRAMD4P5, RIMBP3, SNHG33, TLCD2, H4C16, RP11-354K4.1, RP11-844P9.4, GREB1, AP1M1, RP11-566K19.12, BCL10, WDFY2, ZNF578, ADAMTS18, SLC16A10, AC008686.1, NKAP, AP000721.4, H2BC12L, GRPEL2P2, RP13-198D9.4, FMR1, PRKAG1, SYAP1

Transcription factor: DBP (D-box binding PAR bZIP transcription factor)
